GO term: organelle membrane contact site
Species: Drosophila melanogaster
Database: Gene Ontology annotations
Description: A zone of apposition between the membranes of an organelle with another membrane, either another membrane of the same organelle, a membrane of another organelle, or the plasma membrane. Membrane contact sites (MCSs) are structured by bridging complexes. They are specialized for communication, including the efficient traffic of small molecules such as Ca2+ ions and lipids, as well as enzyme-substrate interactions.
Identifier: GO:0044232
Synonyms: MCS
Parent terms: is a cellular anatomical structure; part of organelle
Child terms with annotated genes: mitochondria-associated endoplasmic reticulum membrane contact site (5); mitochondrial crista junction (11); nucleus-vacuole junction (1); endoplasmic reticulum-vacuole membrane contact site (1); endoplasmic reticulum-plasma membrane contact site (4); endoplasmic reticulum-endolysosomal membrane contact site (4)
Aspect: cellular component
Evidence codes: IEA electronic annotation

Genes annotated directly (1):
- GramD1B (GRAM domain containing 1B): located in, IEA

Further genes annotated to more specific terms (23):
- hob (hobbit)
- QIL1 (QIL1)
- CG12479 (uncharacterized protein)
- CG14929 (uncharacterized protein)
- CG32407 (uncharacterized protein)
- CG33523 (uncharacterized protein)
- CG11007 (uncharacterized protein)
- Stim (Stromal interaction molecule)
- Mitofilin (mitofilin)
- CG13564 (uncharacterized protein)
- CG8671 (uncharacterized protein)
- CG43327 (uncharacterized protein)
- CG41128 (uncharacterized protein)
- frj (farjavit)
- Sar1 (Secretion-associated Ras-related 1)
- Start1 (Start1)
- Pdzd8 (PDZ domain containing 8)
- Vps15 (Vacuolar protein sorting 15)
- CG43328 (uncharacterized protein)
- Chchd3 (Coiled-coil-helix-coiled-coil-helix domain containing 3)
- Creld (Cysteine rich with EGF like domains)
- Mic26-27 (MICOS subunit 26/27)
- CG15296 (uncharacterized protein)
